Glomerular Capillary Endothelial Cell (id:253)
Homo sapiens, Enrichr library HuBMAP ASCT plus B augmented w RNAseq Coexpression

Set type: marker genes of a cell type
Resource: https://hubmapconsortium.github.io/ccf-asct-reporter/

Genes (102):
ABCA8 ABI3BP ACVRL1 ADAMTS9 ADGRF5 ADGRL4 ANGPTL2 APLNR AQP1 ARHGEF15 ASPN BGN C1QTNF5 CALCRL CD34 CDH11 CDH5 CLEC14A COL14A1 COL1A2 COL3A1 COL4A1 COL6A3 COX7A1 CPXM2
CRYAB CXCL12 CYYR1 DAAM2 DCN DDR2 DKK3 DLC1 ECSCR EDNRA EDNRB EHD3 ELN EMCN FAM107A FBN1 FBXL7 FGF1 FHL5 FIBIN FLT1 GALNT15 GJA1 GJA4 HECW2
IGFBP5 IL33 ISLR ITGA8 JAM2 KDR LAMA2 LAMA4 LDB2 LMOD1 LRRC32 LUM LYVE1 MEDAG MMRN2 MYCT1 MYLK NTM PAMR1 PDGFRA PDGFRB PLAT PLSCR4 PODN POSTN
PREX2 PRKG1 PRRX1 PTPRB RAMP2 RAMP3 RASL12 RBMS3 RGS5 RHOJ ROBO4 RUNX1T1 SGCD SGIP1 SHROOM4 SLIT3 SPARC SPARCL1 SSPN SULF1 SYNPO2 TCF4 TEK THY1 TNS1
VSTM4 VWF
